# icosanoid binding

Organism: Homo sapiens
Source: Harmonizome dataset GO Molecular Function Annotations 2025
Set type: molecular function
Association: gene-molecular function associations from curated gene annotations
Measurement: association by literature curation

Interacting selectively and non-covalently with icosanoids, any C20 polyunsaturated fatty acids or their derivatives, including the leukotrienes and the prostanoids. (Gene Ontology, GO_0050542)

Genes (8):
GPR31 TMEM175 S100A8 OXER1 PPARG S100A9 STX3 ALOX5AP

Link: http://amigo.geneontology.org/amigo/term/GO:0050542
